Gene set: 16498405-Table2
Species: Homo sapiens
Database: Harmonizome dataset GeneSigDB Published Gene Signatures
Study: PMID:16498405
Link: http://genesigdb.org/genesigdb/signaturedetail.jsp?signatureId=16498405-Table2
Set type: PubMedID
Association: gene-PubMedID associations by PubMedID of publication reporting gene signature
Measurement: association by data aggregation

Genes (23):
- FOS (Fos proto-oncogene, AP-1 transcription factor subunit)
- GAS1 (growth arrest specific 1)
- ATP1A1 (ATPase Na+/K+ transporting subunit alpha 1)
- ORAI3 (ORAI calcium release-activated calcium modulator 3)
- SHISA3 (shisa family member 3)
- ARPC3 (actin related protein 2/3 complex subunit 3)
- SOCS3 (suppressor of cytokine signaling 3)
- TSC22D1 (TSC22 domain family member 1)
- EGR1 (early growth response 1)
- FAAP100 (FA core complex associated protein 100)
- SLC38A7 (solute carrier family 38 member 7)
- NR4A1 (nuclear receptor subfamily 4 group A member 1)
- FOXC2 (forkhead box C2)
- RHPN1 (rhophilin Rho GTPase binding protein 1)
- IRF1 (interferon regulatory factor 1)
- ENPEP (glutamyl aminopeptidase)
- NFKBIZ (NFKB inhibitor zeta)
- KLF4 (KLF transcription factor 4)
- CDKN1C (cyclin dependent kinase inhibitor 1C)
- ERMP1 (endoplasmic reticulum metallopeptidase 1)
- NPHS2 (NPHS2 stomatin family member, podocin)
- SGK1 (serum/glucocorticoid regulated kinase 1)
- CCN1 (cellular communication network factor 1)
